urinary system cancer
Homo sapiens, Harmonizome dataset DISEASES Text-mining Gene-Disease Association Evidence Scores

An organ system cancer that is located_in the kidneys, ureteres, bladder or urethra. (Human Disease Ontology, DOID_3996)

Set type: disease
Association: gene-disease associations from automated text-mining of biomedical literature
Measurement: association by text-mining

Genes (1647):
WT1, IL2, VHL, MTOR, TP53, ZNF135, CA9, IFNA1, TFE3, FLCN, PRCC, FH, KRT7, FGFR3, VEGFA, CDH1, LATS1, PDPN, GSTM1, SLC49A4, UPK2, BIRC5, IGF2, EGFR, PAX2,
SERPINB3, IFNA2, HIF1A, KRT20, NAT2, CCND1, AMACR, ERBB2, AKT1, GSTT4, GSTT1, SRMS, MET, TFEB, PAX8, HRAS, CDKN2A, PCNA, KLF10, CDH6, PBRM1, TSC2, CCN3, RASSF1, CDH16,
NAT1, CD4, MMP9, GSTA1, MECOM, MMP2, ELAVL3, PTEN, GSTP1, GSTA3, GSTA2, GSTA4, UPK3A, EPAS1, ELOC, FGF2, PTGS2, CASP3, CD34, CUL2, TNFSF10, CD44, FHIT, NCAM1, TPX2,
TERT, BAX, ELOB, CSF2, FLT1, TYMP, WTAP, TNF, UCA1, CCN1, RNF139, HLA-A, SETD2, SMUG1, CDKN1A, XRCC1, KLK3, FN1, ABCB1, TPBG, B3GAT1, IL6, ENO2, XPC, CRP,
CDH2, CCN2, JADE1, ERCC2, CD6, PSCA, HBA1, HBA2, ZNF77, CNTN2, BLCAP, ARHGDIB, MDM2, TGFB1, XRCC3, HLA-B, ARPP21, EGR1, HEPACAM, ALPP, ALPG, ALPL, CDKN1C, CTNNB1, IFNA21,
COL18A1, RBX1, HLA-C, MUC1, HYAL1, PIGU, DAPK1, STAT3, RB1, IFNA17, KDR, MLANA, CYP1A1, CD70, NR5A1, SRC, MKI67, PAX6, KRT8, EZH2, FASLG, BCL2L1, ZHX2, IGF1R, CITED1,
MIR145, CCN5, SDHB, PTHLH, ALB, SYP, DIS3L2, NPHS1, MIR210, SFRP1, NNMT, CDKN1B, HPGDS, ASPSCR1, CCNB1, VEGFC, EIF4EBP1, CASP9, MDK, EWSR1, ICAM1, IL21, AR, CASP8, ANXA5,
EGLN3, GSN, SLC2A1, MITF, KDM6A, PDGFRB, PRKN, FNIP1, FGF1, CALB2, FLT3, KRT5, ZEB1, WT1-AS, S100A1, CDK4, IL4, PLAU, B2M, PRDM2, SPAM1, CD80, CYP1A2, MIB1, THBS1,
RNF112, ESR1, CTLA4, HAVCR1, CYP2D7, IGF1, TIMP2, MLH1, LRCH4, CYP2D6, CD83, PLIN2, TYMS, MAGEA9B, MAGEA9, KDM5C, MIR21, CLDN8, NID2, CD68, ZEB2, IFNA10, SYCN, FOXP3, CRYZ,
KRT19, UPK1B, IGFBP3, E2F3, SMARCB1, CD82, RUNX3, KRT18, HDAC9, SULT1A1, POU6F2, REN, PVALB, XIAP, LCK, TIMP1, BCL2, SLC14A1, H3-7, KANK1, GSTM2, BIRC7, H3-3B, H3-3A, FNIP2,
SYNPO2, TIMP3, JUN, BSG, NKX2-1, TSC1, YIPF2, CDK2, RARB, CXCL8, CXCL12, CHGA, AFP, GAPDH, LRIG1, CCN6, TCF21, ERBB4, IL1B, SDHC, CCN4, CAT, MSH2, CA12, ILK,
GATA3, GLB1, BAP1, FSHB, FUT4, APAF1, FOLH1, CAV1, TSPO, F8, DNTT, GPC3, ANXA2, LZTS1, DNMT1, CD86, SCHIP1, PARP1, NONO, MMP1, CXCR4, S100A4, TAP1, MUC7, RET,
VIM, MIR133B, PPARG, PRAME, MMP7, CYP1B1, APP, SYNPO, SIX2, ACP3, HGF, PPIG, TGFBR2, TICAM2, CLMB, MSLN, ABCC3, PTER, SDHA, CCNE1, SRY, MTSS1, ABCG2, RAD1, CDIPT,
AQP1, PIDD1, RALA, SDHD, LOXL4, ACTG1, CLDN7, KISS1, ZNF154, ANG, MVP, HNF4A, ACTB, PXN, BASP1, NDRG2, PCYT1A, MPPED2, STAG2, SPAG4, HSP90AA1, NUMBL, TNFRSF10A, FLI1, RPS6KB1,
ROS1, ZNF35, WIF1, NPHS2, MAGEA3, PRRC2A, HLA-G, LRRC2, ALK, PHLDA2, MSH6, TG, TACC3, KANK4, FTL, MIR10B, OGG1, SMTN, MAP1LC3C, MT1G, PTH, TWIST1, HPD, CTSD, PTN,
STAT1, NAPSA, FTH1, HMGN5, CD27, FLT4, PGR, PDGFA, RPTOR, FGFR2, XAF1, KRAS, NOTCH1, GJB1, UPK1A, LGALS3, TOP1, FSCN1, CDH13, PKM, CCND3, NAP1L4, EGLN2, CD24, PDGFRA,
CDX2, UNC5D, XRCC6, FGFR1, GALNT1, DICER1, BNIP3, INHA, TMEM255B, FGF3, MCM7, MCM5, VCL, CD40, CDCP1, MYCN, MIR100, CDC25C, SOD2, MAGEA6, POR, IL2RA, GUSB, FXYD3, CFH,
CYP4B1, PITX1, CD9, HSPA4, SDC1, PODXL, THBD, TNS1, FOS, ABHD14A, KLHDC2, C11ORF48, PAGE2B, SYTL1, RSPH3, ACOT11, CXCR3, CYP2E1, MAP1LC3B, LOX, CXXC4, UGT1A4, BMI1, HIVEP3, ZSCAN26,
MCRIP2, LDHA, DIABLO, GPANK1, NQO1, PHLDA1, NR0B1, MTHFR, SKP2, ZNF224, ZNF410, HMBS, VDR, DDX39A, MAPK14, CDKN2B, EGR4, ERCC5, INS, LGALS1, ERCC1, GSTM3, SLC16A11, EDNRB, PTPRG,
JUP, GLI1, XRCC4, SPINT2, SHH, LLGL1, UGT1A9, CXCL9, DEPDC1, PCDH17, CCNA2, C4orf46, CDK1, IFNB1, PRF1, ANPEP, NUMA1, SOX9, KIT, CLTC, SPP1, TIPARP, EPCAM, FADD, F3,
AXL, CADM1, EPHA2, TEX15, TFCP2L1, KLLN, LAP3, MGP, FAXDC2, AGO2, HBEGF, ARID1A, ITGAM, CUL1, PROM1, GATA5, CIAO1, SOX4, GPX1, AS3MT, SMARCA2, CXADR, ALKBH8, AMMECR1L, KANK3,
TMEM213, CORO6, ACOT6, INO80D, ZNF600, NBL1, CD99, SIGLEC7, PMS2, MT1E, FBXO47, TBP, PIK3CA, POLR2A, HPSE, SLC17A5, MTDH, RGS5, GJA1, CD2AP, PTCH1, HAS2, CTCF, ZKSCAN7, PTPRO,
CDC25B, ELAVL1, TRPV2, PTGER4, FER, IL1A, MIR93, UGT1A7, GGT1, CALR, TP63, GEMIN4, TFRC, SLC67A1, DPYD, MMP14, RALB, PCDH8, ESM1, IFNAR2, MYCL, NPM1, TF, NAA80, TNC,
IL15, MYC, PAQR3, LRRC3B, NRAS, CKS2, UGT2B7, JAK1, DLL4, DKK3, UMPS, KIF20B, LBX1, MCM2, STK10, AREG, SPINK1, STIM1, WWOX, FABP7, SOSTDC1, KRT14, ZNF219, RALGAPA2, ERBB3,
AHR, CDC20, RNH1, HP, SFN, CRABP2, CXCL10, RNASEH2A, RELA, MAGEA8, UGT1A10, AQP3, UGT1A8, IL10, CA6, PLG, HPR, CAVIN4, MCAM, EIF4E, MMD, DROSHA, AURKA, RCC2, NOCT,
GSTM5, MIR183, EN2, DDX23, STEAP1, NOX4, TIE1, H2AX, ANKRD11, RPLP0, GNB4, ANGPT1, LHX1, PDCD4, IGHV3-30, KIF20A, CTSK, GNG4, POLR1E, ZFP3, CALCA, PLK1, DNMT3B, CCND2, CDH11,
SKP1, TMSB4XP8, STK11, TGFBR1, MYOG, POU4F2, EIF2AK3, UGT1A3, PRTN3, CD79A, CD69, WNT1, TOP2A, SPARC, MCM8, ATM, MXI1, IFNA6, HNF1B, CCNA1, DEK, ANXA4, EZR, DEFB1, ZNF302,
ZNF599, ZNF30, DCLRE1B, ZNF181, ZDHHC11, ACTN4, METTL14, EPOR, SFRP5, TK1, TBC1D10C, EIF3B, SMAD4, VBP1, WTIP, RPRM, PLAAT4, ELOA, YIPF1, CD40LG, HTN3, NNAT, MIR192, KLF8, RICTOR,
RAP1GAP, SPRR2G, UGT1A1, MB, OXA1L, SECTM1, CLU, ADIRF, BECN1, SERPINE1, UGT1A5, BCL2L11, CCL2, PRRG4, TRAF3, SCN10A, CDH3, EFHD1, S100A8, HIF1AN, MYOD1, MICA, L1CAM, S100A9, LIMCH1,
KANK2, TYRO3, IL36RN, BRCA1, SMPDL3A, ATP6V1G3, KRT34, FASN, SYN3, CACYBP, RALYL, LMAN2, MTR, MAD2L2, HPRT1, NFKB1, FAM107A, ONECUT2, YIPF4, FADS1, CD276, CTSB, CD1C, MAP2K4, PEBP1,
IGF2-AS, MIR184, ESAM, HAS3, ALOX12, METTL3, KISS1R, SPACA9, EP300, EIF3A, BUB1B, CXCL14, NME1-NME2, FZR1, KAAG1, RNF185, GAL3ST1, EGR2, SFRP2, CADM4, FSCN3, DHFR, UMOD, PDGFB, NCR1,
F2, UBE2C, CYP2B6, TBL2, KLHL35, ZNF174, GZMB, ADAM28, KIF11, VWF, TLR9, PPIA, SFRP4, RBMS1, MIR96, MIR17, FZD10, ODC1, FZD8, RASSF6, ITPR2, ANGPT2, KMT2B, TGM2, STC2,
ADPGK, CTAG2, ZNF419, CPPED1, PRDM6, HOXA5, CASD1, POMC, PRG3, MGAT5, MIR222, MUC2, NR3C1, ETV6, BMP2, PPP1R14B, KLF4, GOT2, SSX2, B3GAT2, SLC35A2, LCN2, KRT13, ITIH5, FSCN2,
DLK1, RAC3, CTSE, NRP2, GSS, GPI, IL7, CD247, KHK, ZC2HC1A, BMP7, CSF1R, KCNV1, EDIL3, MMP3, VCAM1, RAC1, ASXL1, DKK4, MAP2K1, SELE, CMTM8, MYBPC1, DYNC2I2, ACE,
CYP3A4, MUC6, EPHX1, BCLAF1, THRB, MPIG6B, NOX1, TMC5, PGGT1B, SEMA5B, MSH3, TNS3, SLC19A1, SMARCA4, POFUT4, NMU, FOXD2, TNFRSF10B, THY1, BCAN, PTPRC, UBE2QL1, REL, RXRA, HAGH,
AMH, PCDH7, CPM, BAGE2, IFNL2, RHEB, ANXA3, EBF3, IL4R, TTYH2, SLC5A7, DDX20, TXLNA, EREG, CDAN1, TAGLN, GSAP, DLEC1, ANXA1, ITGA2, KCNQ1, LUC7L3, TMED6, CDKAL1, SSH3,
MTRR, RHOB, SAA1, ZBTB7C, IFNA8, BMP4, PCDHG@, TLNRD1, MGAT3, EDNRA, PER2, AMFR, TPM4, TLR7, MIR130B, ZNF773, PCDH10, ACTL8, APBB3, RHEBL1, DSG2, FOSL1, MYH11, CD151, CD47,
CXCL5, NME2, PRDM4, RPS9, NANOG, BAALC, AHRR, DIRC1, AGO1, SLC29A1, PRKDC, SERPINB5, FSHR, UQCR11, GNL1, LYZ, CXCL16, HACE1, PRRC2C, FAR1, JAK3, PMEL, SRSF1, MAP2K6, DCC,
VASH1, IVNS1ABP, TLR4, CXCR2, CD74, MGAT4B, MMP10, PNCK, MN1, EIPR1, SETD3, AGTR1, SLC35G2, DNAJB8, MT1A, FCGR1A, FGD1, DUSP9, KLRK1, DAB2, APOBEC3A, WNT5A, HSP90B1, ARID2, SIX1,
CFLAR, CWC15, CEACAM1, IFNL1, GPX4, SST, AKR1C3, CACNG7, ICAM2, MIR146A, CASP7, ORAI3, PSMB10, PAK1, TMED5, TRIM22, HDAC1, CAV2, POU5F1, NELFCD, UBXN4, POLR1H, GAGE1, LUZP2, CCDC8,
HOXA13, LGALS4, SLC15A1, E2F1, NKX1-1, LEF1, PSMB11, NKIRAS1, NTN1, NDUFS7, CCR7, CCNE2, CEP63, ANTXR1, MED19, UNC5B, DKK2, LIPI, DDX1, RIN1, TMEM74, ENG, ACLY, AGR2, ATP1B3,
IL26, NUP54, ROCK1P1, GPX5, ENO1, CDK6, SSH2, ARSA, SLFN5, ALKBH1, SPINK7, RASSF5, IL13, MEOX2, CTTN, FOXM1, BPTF, BRCA2, ST6GALNAC1, NUF2, ETNPPL, S100A7, HAS1, FABP4, BPHL,
SSX2B, CD33, TRIM8, AKT2, PTTG1, SULF2, NHLH1, ZSCAN18, DGCR8, CASP5, GBP4, ADM, PER1, LAMA4, PCDHGA12, TIPIN, GSR, BKGD, PARD3, CYP2C19, PRSS8, EDN1, MGAT4A, HNRNPM, RASD1,
ABCC1, CIAPIN1, FGF5, MAPK8, NUCLEOLIN, CD59, TRIM9, NEK7, ANLN, AMER1, SART3, LASP1, UHRF1, SYNGR3, ORC2, HDAC4, GAGE12I, HMOX1, BAMBI, EBNA1BP2, SALL2, RAB27B, PBK, TBC1D8, ADAMTS1,
NFKBIA, FUBP3, ROCK1, TGFA, KMT2A, DECR1, CTNNA1, MRE11, TXN, AURKB, CIBAR1, PER3, LDHB, TM9SF1, ASS1, ORAI1, CSF3, RPL3, PDCD1, TEAD3, TMEFF2, MAGEA12, CASP6, UGT1A6, TMSB4X,
CLUH, ACRBP, EBAG9, CERS2, MT1F, FABP5, NTRK3, COMT, MSL2, DISP2, PMF1, UBE2S, TMEM26, KCNK15, RRM1, ZER1, CSF1, KDM5B, LAMP1, CP, NF1, CD58, FZD1, IL3, PYGB,
KEAP1, SLC4A4, SAV1, CLDN1, GART, CCNB2, ZYX, CMTM3, ASPH, DYNC1I2, BMP6, ZNF346, RPS6, PYGL, LEFTY1, MAL2, CDH5, EBF1, FZD7, VEGFB, NES, U2AF2, NFAT5, PCDHGC3, BTG2,
PKMYT1, RNF167, TRAC, CCR4, DYNLRB1, HPN, NGF, APEX1, NEFM, EIF5A2, LITAF, ZHX1, SOX12, TFEC, SEM1, S100P, IGFBP5, CBY1, LYPD1, JAG1, SIM2, NDUFS2, TGFBR3, FYN, SLCO5A1,
CORO1B, CD226, ITGB1, RECK, SLC39A8, TGFB2, LOXL1, ABO, FGF4, PYCARD, ANAPC2, LRPAP1, ANKRD28, FNDC3B, SS18, NUTM2B, GAB2, PLD1, MAF, CMAS, ZNF384, PI3, GPX7, PSMD7, GALE,
EML4, CDC73, ADRA1B, LAMC3, TPM3, RNF20, SEMA6A, PAX3, YWHAE, ADRA1A, YBX3, PDCD5, CALD1, RFXANK, TPD52L2, CKM, MST1, PSMD14, SERPINB6, BNC1, C1orf174, ITPKA, RPE65, FBN2, MEOX1,
ANGPTL4, SNX16, HMGA2, PGRMC1, SLC45A3, CAPN9, GAS6, HES5, RSF1, DAB2IP, MIR221, HBP1, NTNG2, SLC34A2, PPP3CB, KLHL21, SRL, CDH17, MIR215, CT83, DNAJC12, BTBD2, SYT6, ADGRB1, PPWD1,
TRMT1, OVOL1, ASCL2, KHDRBS2, FOXQ1, NFX1, EDN2, TMEM176B, ZFP42, STEAP2, MACC1, ANKRD17, ZNF3, SEMG1, SEPTIN5, PPAT, CHMP1A, RBM6, EPHB1, CXCL11, LAMP3, CHD2, PACRG, CD177, TRAF1,
RAB36, CA2, SPR, PPP2R1B, LZTS2, RSPH14, TBPL1, C3, PPP2R1A, TXN2, PGF, GOLGA5, HLA-DQB2, TNFRSF10C, GBP5, RAB35, SCGN, TUBB, ETV2, EGF, SDF4, CD1A, TPD52L1, PRM3, PHTF1,
MAF1, RPL10, UBE2M, SALL1, CAP1, PDCD6IP, THRAP3, ANKRD6, LRRC15, PPP5C, TCHH, PPP2CB, EGR3, PPP6C, DLGAP5, PARD6B, PPP1CB, KIRREL1, PPP3CC, RUNX1T1, PPP1CC, PPP3CA, CD5, PPEF1, NAB1,
UBIAD1, C1QBP, ETF1, BAIAP3, CACNA1E, PRM1, EPB41L1, LHX9, WDR20, NECTIN1, SHARPIN, PPP1CA, BCR, SLC16A1, TGFB3, CEACAM5, SULF1, ANGPT4, PPP4C, PPP2CA, CDX1, GDNF, WNT11, THBS4, KLK1,
FZD3, CNN1, UBE2H, GNAZ, CLDN6, MAML1, OR5AC2, SYDE1, PRDM16, HNRNPUL1, P2RX5, OIP5, GRP, GOLGA4, DOK4, PNN, FZD2, BAZ1A, SCUBE3, HORMAD1, PLIN3, HDLBP, EPRS1, PRDX3, FBXW7,
SYNJ2BP, COBL, CYP2A6, MLLT6, IARS1, DLG2, SLC25A1, CDH4, NMUR1, SALL4, CERT1, VIL1, ANKS1B, ZNF10, SLFN12, POLR2G, GPNMB, P2RX1, SERPINB7, CRYBA4, SNX27, GATM, MAP3K20, TPH1, WASF2,
FXYD5, MEF2D, CLEC2A, TTC21A, FXYD2, MAGED4B, MAGED4, TYR, CISH, CDH9, SRXN1, MSI1, RAB37, PROM2, TXNDC5, DNM2, DMRT2, APEH, IFNAR1, PTBP2, HEY1, TIAM1, ITGB2, INSR, MYF6,
ITGA4, DLL1, OCRL, POLI, AGGF1, COX4I1, CDY2A, RCC1, FLOT1, ACAT1, TNFRSF21, BHMT, PTPA, KLKB1, MIRLET7C, CTNNAL1, PLK2, GFAP, SEPTIN4, CD19, ALDH1A2, CSF3R, SEPTIN2, PRL, ANGPTL1,
STEAP4, ZNF629, ZNF569, ZNF763, ZNF501, VAMP2, PIGA, FCGRT, SLC6A6, GBP2, ELF3, IL23R, ZNF44, GATA4, NSD3, RARA, TNFRSF6B, MON1A, MAGEA4, SCEL, IKBKG, MIRLET7B, NMUR2, BCL6B, RTKN,
ZFPM2, MYEF2, CALB1, CUL3, SDHAF2, SPAG9, HCLS1, CRYBB2, PCDH11Y, FGF13, IRX5, MTPAP, AKR1B10, RENBP, BRAF, TCERG1L, SLC2A9, TXNRD2, PAX7, DHDH, GSTM4, GAS2, KRT4, PAWR, CUBN,
TBX18, AURKAIP1, STEAP3, PIWIL2, SERPINB1, PCDH11X, KIF1B, ST20, UBN1, ADAMTS7, DMBT1, PTP4A2, ZNF274, F8A1, F8A2, ATG2B, UPK3B, ERCC4, EBF4, PCDHGA10, ZNF189, P2RY11, PPAN-P2RY11, DISP3, GSTO1,
ZNF436, POLG2, CDY1B, MIR19A, NINJ1, LACC1, SALL3, SYNGR1, S1PR2, PKLR, CBX6, SELENOF, DGKB, HNF4G, CNTNAP2, FRK, ZC3H13, NSF, MICAL2, MEF2C, NTRK2, HSPH1, MAGEA1, MIR137, MYF5,
MIR214, EFNA3, CSE1L, KRT33A, GABRE, CDKN2C, ATG4C, KREMEN1, WFDC1, FUT6, CDR2, DAP, ITGA8, STPG1, WARS1, SPOCK1, GPC4, EYA1, BMPER, FGF17, GSTZ1, SLK, BUB3, HIPK2, RNASE1,
SMC1B, SYTL2, RPL34, IBTK, PBX1, FGF6, ATAD3C, CCT5, EXOC4, PIGM, OTX1, XCL1, PIK3R1, CLIC3, PPP1R13L, ADCY4, GSTO2, SGK1, HIC2, GRB2, GPR39, TRPV1, ZBTB4, DIS3, ENDOG,
ATP5PO, NUDT6, LACTB, GRHL1, PHF12, RNF4, PTPN21, APOC1, ADCY7, ID1, ELP4, HLTF, RAB20, NOTO, TAB1, BIRC2, RAB11FIP1, FBXO5, IRX6, SLC27A2, KIF16B, KITLG
